# Pancreatic adenoma

Organism: Homo sapiens
Source: Enrichr library Rare Diseases AutoRIF Gene Lists
Set type: genes associated with a disease
Resource: https://amp.pharm.mssm.edu/geneshot/

Genes (21):
CCNC, CD4, BAD, GAN, CYP1A1, CD44, AKR7A2, PARK7, PTGS2, S100P, KRAS, MIA, HP, DPT, TEF, RAD50, TNF, CYP1A2, AHR, CSF1, MEN1
